GO term: ectodermal placode development
Species: Danio rerio
Database: Gene Ontology annotations
Description: The progression of an ectodermal placode over time from its initial formation until its mature state. An ectodermal placode is a thickening of the ectoderm that is the primordium of many structures derived from the ectoderm.
Identifier: GO:0071696
Parent terms: is a anatomical structure development
Child terms with annotated genes: ectodermal placode morphogenesis (26); olfactory placode development (11); otic placode development (2)
Aspect: biological process
Evidence codes: IGI genetic interaction; IMP mutant phenotype

Genes annotated directly (3):
- tfap2a (transcription factor AP-2 alpha): acts upstream of or within, IGI with ZFIN:ZDB-MRPHLNO-080220-1, ZFIN:ZDB-MRPHLNO-080226-1 PMID:23078916
- gata3 (GATA binding protein 3): acts upstream of or within, IMP PMID:25044691
- fgf3 (fibroblast growth factor 3): acts upstream of or within, IGI with ZFIN:ZDB-GENO-140402-3, ZFIN:ZDB-MRPHLNO-141230-19, ZFIN:ZDB-MRPHLNO-141230-20 PMID:24677486

Further genes annotated to more specific terms (27):
- smad5 (SMAD family member 5)
- neurod4 (neuronal differentiation 4)
- st8sia6 (ST8 alpha-N-acetyl-neuraminide alpha-2,8-sialyltransferase 6)
- dlx3b (distal-less homeobox 3b)
- msx1b (muscle segment homeobox 1b)
- dlx4b (distal-less homeobox 4b)
- sox2 (SRY-box transcription factor 2)
- rax (retina and anterior neural fold homeobox)
- chrd (chordin)
- foxh1 (forkhead box H1)
- tdgf1 (teratocarcinoma-derived growth factor 1)
- pax8 (paired box 8)
- axin1 (axin 1)
- fsta (follistatin a)
- wnt11f2 (wnt 11, family member 2)
- hnf1ba (HNF1 homeobox Ba)
- fgfr1a (fibroblast growth factor receptor 1a)
- msx2b (muscle segment homeobox 2b)
- neurog1 (neurogenin 1)
- stm (starmaker)
- fgf8a (fibroblast growth factor 8a)
- dlx5a (distal-less homeobox 5a)
- sox3 (SRY-box transcription factor 3)
- msx3 (muscle segment homeobox 3)
- htt (huntingtin)
- homer2 (homer scaffold protein 2)
- sox9a (SRY-box transcription factor 9a)
